Disease: microcephaly, cataracts, impaired intellectual development, and dystonia with abnormal striatum
Species: Homo sapiens
Database: GenCC gene-disease validity submissions
Identifier: MONDO:0032656

Genes (1):
- KCNA4 (potassium voltage-gated channel subfamily A member 4): limited (autosomal recessive, Ambry Genetics); limited (unknown, Labcorp Genetics (formerly Invitae)) PMID:9547391 PMID:27582084; limited (autosomal recessive, G2P) PMID:27582084
